Disease: Primary chondrosarcoma of bone
Species: Homo sapiens
Database: DisGeNET, all sources
UMLS: C1335473
Class: Neoplastic Process

Score 0.1 to 0.3 (2):
FGFR3, MTOR

Score below 0.1, mostly text-mined (8):
- IDH1 (isocitrate dehydrogenase (NADP(+)) 1)
- IDH2 (isocitrate dehydrogenase (NADP(+)) 2)
- RUNX2 (RUNX family transcription factor 2)
- KIT (KIT proto-oncogene, receptor tyrosine kinase)
- SMARCB1 (SWI/SNF related BAF chromatin remodeling complex subunit B1)
- SOX9 (SRY-box transcription factor 9)
- TCF7 (transcription factor 7)
- TP53 (tumor protein p53)
